Organism: Homo sapiens
Source: GenCC gene-disease validity submissions

Genes (1):
- KRT14 (keratin 14): strong (autosomal dominant, Genomics England PanelApp); supportive (autosomal dominant, Orphanet) PMID:16960809; strong (autosomal dominant, PanelApp Australia) PMID:16960809 PMID:18049449

Disease: dermatopathia pigmentosa reticularis
Identifier: MONDO:0007445
